microRNA set: GO0007097 nuclear migration
Species: Homo sapiens
Database: miEAA, miRWalk GO mature

microRNAs (42):
hsa-miR-330-3p hsa-miR-222-3p hsa-miR-130b-3p hsa-miR-106b-3p hsa-miR-505-3p hsa-miR-483-3p hsa-miR-1-3p hsa-miR-1226-3p hsa-miR-296-3p hsa-miR-93-3p hsa-miR-192-5p hsa-miR-375-3p hsa-miR-101-3p hsa-miR-26b-5p hsa-let-7b-5p hsa-miR-195-5p hsa-miR-103a-3p hsa-miR-29b-3p hsa-miR-185-5p hsa-miR-18a-5p hsa-miR-197-3p hsa-miR-27a-3p hsa-miR-484 hsa-miR-137-3p hsa-miR-100-5p
hsa-miR-29a-3p hsa-miR-21-5p hsa-miR-608 hsa-miR-193b-3p hsa-miR-23a-3p hsa-miR-224-5p hsa-miR-106b-5p hsa-miR-92b-3p hsa-miR-30c-5p hsa-miR-215-5p hsa-miR-26a-5p hsa-miR-9-5p hsa-miR-148b-3p hsa-miR-216a-5p hsa-miR-29c-3p hsa-miR-155-5p hsa-miR-34a-5p
